Transcription factor: MAF (MAF bZIP transcription factor)
Species: Homo sapiens
Database: ChEA3 tissue library, endocrine glands
Content: genes co-expressed with the factor in samples of this tissue

Co-expressed genes (300):
CCDC160, TBX1, SYK, NCF2, ARHGEF37, RNF213, PRSS22, PCDHA13, TTC22, ETS2, CYP39A1, MICOS10-NBL1, CHGA, BCL2L2, SYCP2L, ESRRG, FBLN1, CHDH, LGI2, PDE4A, FBXO2, KIF13B, FLRT3, PTPN23, GADD45A,
FOXL2, MCC, EMILIN2, PLA2G3, VMO1, SIGLEC5, NUAK1, KLHDC7B, YPEL2, RP11-1223D19.5, PACS1, FILIP1L, RAB19, RCAN1, CXCL12, RAB11FIP5, RAB17, MAP7, MAFB, LYNX1, CADM4, ZNF664, GCM2, PNPLA6, EFCAB14,
KRTCAP3, IPMK, MEGF8, KCNJ16, N4BP3, NCKIPSD, TNIP1, ZC3H7B, POPDC2, SLAIN1, PALLD, GBP2, KLF17P2, DIRAS1, DMRT3, KANSL1L, ATP1B1, AC006994.3, LRRC61, IL4R, PRLR, CXCL16, CLIC6, MYO5A, GRIK5,
PARD3B, PRKCG, PAX1, TMTC1, PTGES, BSPRY, DMRT2, ATP1A1, TNFSF10, CISD1, HSPB8, GREM2, PLCL1, EPB41L3, TBC1D1, TMEM61, SEPTIN5, GLTPD2, PVALB, NLRP5, AHCYL1, DENND1C, CLEC2L, RALB, DENND2D,
CRIM1, RAPGEF5, KCNJ13, TEAD2, RRM2B, SCMH1, RAB15, GAD1, CFB, MIR1199, PDLIM1, OLFM1, MSX2, ITGAV, POU2F3, APBA1, SHTN1, SLC7A8, PCDHAC2, MEMO1P1, GATA3, IFIH1, PGM1, RNF217, RCBTB1,
GBP3, COBL, PTMS, MGAT4A, ATP13A2, MAGEE1, IPO8, PAX9, CH17-140K24.5, LRP10, GMIP, RAI1, ARF3, TEAD3, SLC4A2, MORN5, PSD4, NUCB1, WDTC1, HSFX1, DSG2, NR2F2, EEIG1, SLC7A7, SEL1L3,
RGP1, MBP, PLCB1, SYT12, YPEL5, TCN1, SOWAHB, ESPN, PEX5, ANO6, CD59, PARP1, RLN1, HCG4P3, ADGRG2, TC2N, PTHLH, LAMB2, ITGB6, XXBAC-BPG116M5.17, SFMBT2, SOCS2, DAB2IP, HTR1F, PTN,
NPPB, ZBED10P, DSC2, SERINC2, CLSTN3, RAB11FIP3, TJP2, S100A11, NDRG1, CHRNA4, EZR, AC079325.6, DENR, OTUD1, LRRFIP1, SCAMP5, SLC31A2, CITED2, ATP10D, BP-2171C21.4, SPTB, PAFAH1B1, RHOQ, DOP1B, ALDH3B2,
EYA2, CGN, CDC50A, PCDHGB4, EPHA1, RTN1, ATP2C1, STXBP5, VASH2, TAPBP, SLC12A4, CFAP95, SLC36A1, DCTN1, ABCA3, JADE2, CNNM3, HLA-A, TRPV6, LRRC4, KIF1C, RP11-554D14.2, CBX7, RPS15AP36, EFNB3,
LYPD6B, STAT3, CYB561, GNB1, STEAP3, HOOK1, SIX1, ACTR1B, PCDHAC1, CCK, MMP9, TNFRSF18, WWP1, MAP3K14, MAGEB17, FOXJ2, CCDC6, RAP1GAP2, SLC12A7, PIP5K1C, CASR, FABP5, COL6A6, PDGFB, AQP3,
MAPK13, TM4SF5, ROR2, PCDHA11, TRIM47, TBC1D2B, VDR, TRIM8, EPN3, IRX3, MAPRE3, CCDC149, LMTK3, RAB6C, CD4, ADAM23, ROR1, KCND3, THSD7A, RIIAD1, MGAT5, NEDD9, MLLT6, PPP1R3B, AP1B1,
ABCG1, GAA, SH3D19, ACTN4, OSTF1, RXRA, RP1-128M12.3, CXCL10, ARHGAP35, NHSL3, ITM2C, EFNB1, ATP7B, SMKR1, DDR1, MYO6, ERP29, CAB39L, CTC-559E9.9, KIF26B, BX842568.1, ENPP4, WIPF1, SREBF2, ATP6AP2
